Phenotype: abdominal 4 basiconical sensillum dbd
Species: Drosophila melanogaster
Database: FlyBase phenotype annotations (phenotypic class, or the anatomical structure affected)

Genes whose perturbation gives this phenotype (1):
- spdo (sanpodo): spdo<K433> PMID:9550717; spdo<G104> PMID:9550717
